Organism: Homo sapiens
Source: Enrichr library Rummagene signatures
Set type: gene sets mined from supplementary tables of open-access papers
Resource: https://rummagene.com/

Labelled up (22):
ACER3, C4A, C4B, C4B_2, COL12A1, EDRF1, F3, GUCY1A1, HLA-DMB, HOXA9, HSD17B11, JAG1, PDLIM5, PDZRN3, POLB, PROM2, PXDN, SLC7A1, SOX4, STEAP4, TCIM, TMC5

Gene set: PMC3059752-nihms240937.nxml--UP REGULATED
Study: PMC3059752
